# positive regulation of circadian sleep/wake cycle, sleep (GO:0045938)

Organism: Mus musculus
Source: miEAA, GO Annotations indirect mature

microRNAs (2):
mmu-miR-1192 mmu-miR-495-3p
